Organism: Canis lupus familiaris
Source: Gene Ontology annotations
Aspect: molecular function
Evidence codes: IBA biological aspect of ancestor; IEA electronic annotation

Genes annotated directly (2):
- BDH1: enables, IEA; IBA
- BDH2: enables, IEA; IBA

GO term: 3-hydroxybutyrate dehydrogenase activity
Catalysis of the reaction: (R)-3-hydroxybutanoate + NAD+ = acetoacetate + H+ + NADH.
Identifier: GO:0003858
Parent terms: is a oxidoreductase activity, acting on the CH-OH group of donors, NAD or NADP as acceptor
